Organism: Homo sapiens
Source: Alliance of Genome Resources disease annotations
Evidence codes: IAGP association of genotype and phenotype

Associated genes (1):
- RSRC1 (arginine and serine rich coiled-coil 1): implicated, IAGP

Disease: autosomal recessive intellectual developmental disorder 70
An autosomal recessive intellectual developmental disorder that is characterized primarily by impaired intellectual developmen and that has material basis in homozygous mutation in the RSRC1 gene on chromosome 3q25.
Identifier: DOID:0081231
Synonyms: Mental Retardation, Autosomal Recessive 70; MRT70; RSRC1-related disorder
Parent terms: is a autosomal recessive intellectual developmental disorder
